# METTL8

Organism: Homo sapiens
Source: miEAA, NPInter mature

microRNAs (3):
- hsa-miR-199a-5p
- hsa-miR-199b-5p
- hsa-miR-433-3p
